Curated Gene Ontology annotations of one organism
Evidence codes: IPI physical interaction; ISS sequence or structural similarity

host cell cytoplasm (cellular component, GO:0030430)
- E4 (Protein E4): located in, ISS

host cell nucleus (cellular component, GO:0042025)
- P0DKA9 (Protein E8^E2C): located in, ISS
- E4: located in, ISS

protein binding (molecular function, GO:0005515)
- E6 (Protein E6): enables, IPI with UniProtKB:Q14160 PMID:22898364; enables, IPI with UniProtKB:Q12959 PMID:24550280; enables, IPI with UniProtKB:Q14160 PMID:24550280

Organism: human papillomavirus 39
